# abnormal ear pigmentation

Organism: Mus musculus
Source: Mouse Genome Informatics, Mammalian Phenotype annotations of single-gene genotypes

anomaly in the coloration of the skin of the outer ear due to changes in the amount, shape, or distribution of cells producing pigment

Genes whose perturbation gives this phenotype (8):
- Slc24a5 (solute carrier family 24, member 5): Slc24a5<tm1Lex>/Slc24a5<tm1Lex> PMID:18424845
- Kit (Kit proto-oncogene receptor tyrosine kinase): Kit<W-v>/Kit<W-v> PMID:5473311; Kit<W-v>/Kit<W-v> PMID:1490901
- Gt(ROSA)26Sor (gene trap ROSA 26, Philippe Soriano): Gt(ROSA)26Sor<tm7.1(CAG-EGFP/RNAi:Tyr)Maoh>/Gt(ROSA)26Sor<+> PMID:20880997
- Hps4 (HPS4, biogenesis of lysosomal organelles complex 3 subunit 2): Hps4<le>/Hps4<le> PMID:6031677
- gdn (golden): gdn/gdn PMID:3164745
- Hps1 (HPS1, biogenesis of lysosomal organelles complex 3 subunit 1): Hps1<ep>/Hps1<ep-6J>
- Polh (polymerase (DNA directed), eta (RAD 30 related)): Polh<tm1.1Rak>/Polh<tm1.1Rak> PMID:16397220
- Myo5a (myosin VA): Myo5a<d-nBtlr>/Myo5a<d-nBtlr>; Myo5a<d-n2Btlr>/Myo5a<d-n2Btlr>

Further genes annotated to more specific terms (30):
- Acd (adrenocortical dysplasia)
- anem
- Ap3b1 (adaptor-related protein complex 3, beta 1 subunit)
- Bloc1s3 (biogenesis of lysosomal organelles complex-1, subunit 3)
- Cal7
- Cbl (Cbl proto-oncogene)
- chtl
- dj
- Gena100
- Gna11 (guanine nucleotide binding protein, alpha 11)
- Gnaq (guanine nucleotide binding protein, alpha q polypeptide)
- Hps5 (HPS5, biogenesis of lysosomal organelles complex 2 subunit 2)
- Hps6 (HPS6, biogenesis of lysosomal organelles complex 2 subunit 3)
- Kitl (kit ligand)
- Krt2 (keratin 2)
- Lyst (lysosomal trafficking regulator)
- Mc1r (melanocortin 1 receptor)
- Mitf (melanogenesis associated transcription factor)
- Mut640
- Nf1 (neurofibromin 1)
- Oca2 (oculocutaneous albinism II)
- oda
- Pedc
- ples
- Rpl27a (ribosomal protein L27A)
- Rps19 (ribosomal protein S19)
- Rps20 (ribosomal protein S20)
- skc15
- Tyr (tyrosinase)
- uwl

Identifier: MP:0000015
Parent terms: is a abnormal skin pigmentation; is a abnormal outer ear skin morphology
Child terms with annotated genes: increased ear pigmentation (11); decreased ear pigmentation (22)
